synapsis defective WBPhenotype:0001813
Caenorhabditis elegans, WormEnrichr library RNAi Phenotypes WormBase 2018

Set type: genes associated with a phenotype

Genes (10):
chk-2 chkr-2 dlc-1 him-3 scc-2 syp-1 syp-2 zim-1 zim-2 zim-3
